Organism: Homo sapiens
Source: miEAA, miRPathDB GO Biological process mature

microRNAs (98):
hsa-let-7a-5p, hsa-let-7c-5p, hsa-miR-1-3p, hsa-miR-101-3p, hsa-miR-106a-5p, hsa-miR-107, hsa-miR-124-3p, hsa-miR-1255a, hsa-miR-1255b-5p, hsa-miR-125a-5p, hsa-miR-125b-1-3p, hsa-miR-125b-5p, hsa-miR-126-3p, hsa-miR-127-3p, hsa-miR-1277-3p, hsa-miR-128-3p, hsa-miR-130a-3p, hsa-miR-133a-3p, hsa-miR-133b, hsa-miR-135b-5p, hsa-miR-138-5p, hsa-miR-140-5p, hsa-miR-141-3p, hsa-miR-143-3p, hsa-miR-144-3p,
hsa-miR-145-5p, hsa-miR-146a-5p, hsa-miR-1471, hsa-miR-148a-3p, hsa-miR-148b-3p, hsa-miR-152-3p, hsa-miR-155-3p, hsa-miR-155-5p, hsa-miR-181a-5p, hsa-miR-182-5p, hsa-miR-184, hsa-miR-185-5p, hsa-miR-18a-5p, hsa-miR-196a-5p, hsa-miR-196b-5p, hsa-miR-199a-3p, hsa-miR-199a-5p, hsa-miR-199b-5p, hsa-miR-19a-3p, hsa-miR-19b-3p, hsa-miR-200a-3p, hsa-miR-200b-3p, hsa-miR-200c-3p, hsa-miR-203a-3p, hsa-miR-203a-5p,
hsa-miR-204-5p, hsa-miR-205-5p, hsa-miR-206, hsa-miR-21-5p, hsa-miR-210-3p, hsa-miR-211-5p, hsa-miR-212-3p, hsa-miR-214-3p, hsa-miR-218-5p, hsa-miR-22-3p, hsa-miR-221-3p, hsa-miR-223-3p, hsa-miR-26a-5p, hsa-miR-27a-3p, hsa-miR-27b-3p, hsa-miR-296-5p, hsa-miR-29a-3p, hsa-miR-29b-1-5p, hsa-miR-29b-3p, hsa-miR-29c-3p, hsa-miR-300, hsa-miR-30a-3p, hsa-miR-30a-5p, hsa-miR-30b-5p, hsa-miR-30c-5p,
hsa-miR-31-3p, hsa-miR-326, hsa-miR-335-5p, hsa-miR-34a-5p, hsa-miR-381-3p, hsa-miR-422a, hsa-miR-429, hsa-miR-4418, hsa-miR-451a, hsa-miR-4666a-3p, hsa-miR-4667-5p, hsa-miR-4700-5p, hsa-miR-490-5p, hsa-miR-495-3p, hsa-miR-509-3-5p, hsa-miR-509-5p, hsa-miR-561-5p, hsa-miR-590-5p, hsa-miR-8089, hsa-miR-892b, hsa-miR-9-5p, hsa-miR-92a-1-5p, hsa-miR-96-5p

microRNA set: cardiovascular system development
